GO term: alternative oxidase activity
Species: Candidozyma auris
Database: Gene Ontology annotations
Description: Catalysis of the oxidation of ubiquinol by diverting electrons from the standard electron transfer chain, transferring them from ubiquinol to oxygen and generating water as the product.
Identifier: GO:0009916
Parent terms: is a oxidoreductase activity, acting on diphenols and related substances as donors, oxygen as acceptor
Aspect: molecular function
Evidence codes: IEA electronic annotation

Genes annotated directly (2):
- AOX2: enables, IEA
- CJI97_002591: enables, IEA
